GO term: oxidation-dependent protein catabolic process
Species: Xenopus laevis
Database: Gene Ontology annotations
Description: The chemical reactions and pathways resulting in the breakdown of a protein or peptide by hydrolysis of its peptide bonds, initiated by the oxidation of one or more amino acid residues in the protein.
Identifier: GO:0070407
Synonyms: oxidation-dependent protein breakdown; oxidation-dependent protein catabolism; oxidation-dependent protein degradation; oxidation-dependent proteolysis; oxidized protein catabolic process
Parent terms: is a modification-dependent protein catabolic process
Aspect: biological process
Evidence codes: IEA electronic annotation

Genes annotated directly (1):
- lonp1.L (lon peptidase 1, mitochondrial L homeolog): acts upstream of or within, IEA
